Axenfeld-Rieger syndrome
Homo sapiens, Alliance of Genome Resources disease annotations

An eye disease characterized by anterior segment ocular dysgenesis in addition to systemic abnormalities such as dental, cardiac, craniofacial, and abdominal wall defects.

Identifier: DOID:14686
Synonyms: Axenfeld anomaly; Axenfeld-Rieger anomaly; Axenfeld-Rieger anomaly with or without cardiac defects and/or sensorineural hearing loss; Axenfeld syndrome; iridogoniodysgenesis with somatic anomalies; RGS - Rieger syndrome
Parent terms: is a autosomal dominant disease; is a syndrome; is a Eye Abnormalities
Child terms with annotated genes: Axenfeld-Rieger syndrome type 1 (2); Axenfeld-Rieger syndrome type 3 (2)
Evidence codes: IAGP association of genotype and phenotype; IEA electronic annotation

Associated genes (2):
- FOXC1 (forkhead box C1): implicated via orthology, IEA based on foxc1a (Dre) | implicated, IAGP PMID:15477465; IAGP PMID:12614756; IAGP PMID:18498376
- PITX2 (paired like homeodomain 2): implicated via orthology, IEA based on pitx2 (Dre) | implicated, IAGP PMID:16876867; IAGP PMID:19052653

Further genes annotated to more specific terms (2):
- HMGN2 (high mobility group nucleosomal binding domain 2)
- BMP4 (bone morphogenetic protein 4)
